Organism: Homo sapiens
Source: ChEA3 tissue library, lymphatic
Content: genes co-expressed with the factor in samples of this tissue

Co-expressed genes (300):
PLN, CASQ2, ACTA2, PDLIM3, RASL12, RAB9B, TMEM35A, CNN1, DSTN, HSPB3, TCEAL1, DCAF12L2, MFAP4, DES, TPM2, NXPH3, TMOD1, TENT5B, CSRP1, ANGPTL1, FMOD, FXYD1, DAB1, NEXN, CCN5,
ATP1A2, PHYHIP, PNCK, SBSPON, EDIL3, LNP1, RP11-481H12.1, RERG, HAPLN2, HOXC10, MYLK, LHFPL6, KCNS2, PPP1R14A, RIPPLY2, LMOD1, CRYAB, SPEG, KCNMB1, TMEM47, DBNDD2, ENTREP1, KLF4, SGCA, GLT8D2,
RPE65, PRELP, SH3BGR, ACTG2, NRN1, HSPB2-C11orf52, SMOC2, DNAJB5, CFL2, CAP2, CTSK, SORBS1, IRAG1, PDZRN4, CPE, SLMAP, TCEAL4, FILIP1L, JPH2, HSPB2, MSRB3, CCDC3, MAOB, MYOCD, OGN,
ZIC4, SMIM10, PLA2G5, APCDD1, CFD, PLA2G4A, SELP, TCEAL7, CXCL2, ECM2, HOXC12, CYP4X1, TUBAL3, NMNAT2, RP11-309L24.6, AC003682.17, DOK5, SFRP1, TAGLN, RAMP3, CSDC2, TRPC4, FABP3, TCEAL3, MYLKP1,
PDE1A, GSC, GDF3, OXGR1, RAMP2, SELENOM, ANKRD29, HRCT1, HERC2P9, SCRG1, DNAJC18, RPL9P31, MXRA8, CRTAP, MYOC, TPM1, FHL5, PDGFC, ADGRL3, ADAM33, IL33, RRAD, MYL9, BAG2, SGCE,
ACKR4, HEY2, SOD3, NDN, CKMT2, COPZ2, NPAS4, GSTA3, ACKR3, HMGCLL1, PLAAT1, GSTM5, NDUFS4, SLC26A10P, HIGD1AP11, LGALS3, TMEM252, NPTN, HSPB7, CLEC3B, APOD, DTNA, RXRG, CPXM2, XG,
TRIM54, TPPP3, C1orf54, AOC3, C1QTNF2, PLAC9, PRKAA2, OMD, SCARA3, RP11-136C24.3, DNAJC5G, GPC3, IGFBP6, RBM24, KLF11, MUSTN1, SELENOW, PLCXD3, TNXB, NTRK3, TMEM100, BCL2L2, NTN1, LEFTY2, PDZRN3,
HPSE2, FAM180B, AGTR1, FILIP1, PGM5, AC018738.2, PODN, ARL2, SCN3B, HSPB8, EGR1, PTCHD3, PCDHB4, ZIC1, DMRT3, RAPGEF4, RP11-345J13.1, ITGA8, ANGPTL5, PWWP3B, SNCG, RAB23, PLA1A, LRRC70, ESD,
GINM1, GDF10, COX7A1, SNCAIP, MRPL33, FHL1, ANO1, PPP1R12B, KANK2, PARM1, ABCA10, MFAP5, ATF3, GSTM3, CPED1, AQP1, ITIH5, MGP, MGST3, OLFML3, RSPO3, FHL2, P2RX6P, PTGIS, CSGALNACT1,
SCARA5, PLPP3, RP11-145O15.2, CDK15, COXFA4, GNAL, LAPTM4A, KRT16P6, ALDH1B1, DPYSL3, SPARCL1, MXRA7, C1QTNF7, RP11-399E6.2, PI16, FZD7, RNF180, SBDS, SLC25A4, PTGS2, PDGFRL, SCUBE3, HMGB3P10, CYBRD1, RBPMS,
APOLD1, SGCD, PCDHB7, MLF1, NECAB1, RP11-10G12.1, HOXC6, FUNDC2, GAS6, PDE5A, VEGFD, GADD45B, ERLEC1, DPT, BDH2, KARS1P2, PCP4L1, ADH5, PLCB4, ANGPTL2, ID4, AC013461.1, EN1, MEOX2, ALDH1A2,
OLFML1, MYH11, PPDPFL, CHRDL1, ITGA7, GASK1A, PALM, ITGB4, PALLD, LGI4, ASPN, THBD, SMARCD3, S100A13, GLRB, MYL6, HOXC9, GAS1, CTC-232H10.1, ADCY5, CXCL14, FAM229B, NTSR2, HTR2A, FOXP2

Transcription factor: OSR2 (odd-skipped related transciption factor 2)
